# M2 macrophage, Kidney, Renal Cell Carcinoma

Organism: Homo sapiens
Source: CellMarker 2.0
Tissue: Kidney
Condition: Renal Cell Carcinoma

Marker genes (2):
- FOLR2 (folate receptor beta): experiment (PMID 33711272)
- VSIR (V-set immunoregulatory receptor): experiment (PMID 33711272)

Cell Ontology: CL:0000890
Papers: Tumor and immune reprogramming during immunotherapy in advanced renal cell carcinoma. Cancer cell 2021 (PMID 33711272)
